Organism: Schizosaccharomyces pombe
Source: PomBase single-locus phenotype annotations

Genes whose perturbation gives this phenotype (8):
- mre11 (Mre11 nuclease): mre11delta (deletion, gel electrophoresis) PMID:17724078
- mus81 (Holliday junction resolvase subunit Mus81): mus81delta (deletion, gel electrophoresis) PMID:17724078
- nbs1 (Mre11 complex BRCT domain subunit Nbs1): nbs1delta (deletion, gel electrophoresis) PMID:17724078
- rad50 (DNA repair protein Rad50): rad50delta (deletion, gel electrophoresis) PMID:17724078
- rad51 (RecA family recombinase RAD51): rad51delta (deletion, gel electrophoresis) PMID:17724078
- rad52 (DNA recombination mediator Rad52 (previously Rad22)): rad52delta (deletion, gel electrophoresis) PMID:17724078
- rad54 (DNA repair protein): rad54delta (deletion, gel electrophoresis) PMID:17724078
- rad55 (DNA recombination mediator, RecA family ATPase Rad55/Rhp55): rad55delta (deletion, gel electrophoresis) PMID:17724078

Phenotype: abolished break-induced loss of heterozygosity via chromosomal translocation
A cell phenotype observed in the vegetative growth phase of the life cycle in which chromosomal translocation that would result in the loss of one of two different alleles of a gene does not occur.
Identifier: FYPO:0005453
Synonyms: abolished break-induced loss of heterozygosity via chromosomal translocation during vegetative growth; break-induced loss of heterozygosity via chromosomal translocation abolished
Parent terms: is a vegetative cell phenotype; is a abnormal cell phenotype
